BMP receptor complex
Mus musculus, Gene Ontology annotations

A protein complex that acts as a receptor for bone morphogenetic proteins (BMPs); a homo- or heterodimer of type I and/or type II BMP receptor subunits.

Identifier: GO:0070724
Synonyms: bone morphogenetic protein receptor complex
Parent terms: is a plasma membrane signaling receptor complex
Aspect: cellular component
Evidence codes: IBA biological aspect of ancestor; IEA electronic annotation; ISO sequence orthology

Genes annotated directly (4):
- Acvrl1 (activin A receptor, type II-like 1): part of, IBA
- Bmp2 (bone morphogenetic protein 2): part of, IEA; ISO
- Hjv (hemojuvelin BMP co-receptor): part of, IEA; ISO
- Acvr1 (activin A receptor, type 1): part of, IBA
